Organism: Mus musculus
Source: MSigDB 2026.2.Mm, Mammalian Phenotype Ontology

Members (22):
- Gja3 (gap junction protein, alpha 3)
- Cryba1 (crystallin, beta A1)
- Ercc2 (excision repair cross-complementing rodent repair deficiency, complementation group 2)
- Gja8 (gap junction protein, alpha 8)
- Cryga (crystallin, gamma A)
- Rab18 (RAB18, member RAS oncogene family)
- Srebf2 (sterol regulatory element binding factor 2)
- Crygc (crystallin, gamma C)
- Hip1 (huntingtin interacting protein 1)
- Cryaa (crystallin, alpha A)
- Selenof (selenoprotein F)
- Ggt1 (gamma-glutamyltransferase 1)
- Six5 (sine oculis-related homeobox 5)
- Tbc1d20 (TBC1 domain family, member 20)
- Maf (MAF bZIP transcription factor)
- Lim2 (lens intrinsic membrane protein 2)
- Crybb2 (crystallin, beta B2)
- Crygb (crystallin, gamma B)
- Crygd (crystallin, gamma D)
- Cryge (crystallin, gamma E)
- Nrcam (neuronal cell adhesion molecule)
- Dmd (dystrophin, muscular dystrophy)

Gene list: MP_NUCLEAR_CATARACT
a lens opacity located in the dense, central part of the lens
Exact source: MP:0010254
